Transcription factor: NEUROD2 (neuronal differentiation 2)
Species: Homo sapiens
Database: ChEA3 tissue library, heart
Content: genes co-expressed with the factor in samples of this tissue

Co-expressed genes (300):
NEUROD1, CTB-96E2.2, PRAC1, PSMC1P10, PCMTD1P2, HOXD13, FGF23, LDLRAD2, RP11-179A10.2, FSCN3, CIMIP2A, RPSAP48, RP11-290O12.1, EIF5AL1, LYPD4, RP11-312J18.5, RPL23AP46, RP11-468E2.2, CTD-2192J16.22, APOC1P1, FOXQ1, RP11-38O23.4, RPL23AP57, RNASEK-C17orf49, RP11-758I14.3,
RSPH9, MMACHC, CLDN10, NLRP8, TTC22, P2RY11, SNX22, C1orf56, RPL23AP31, NACA4P, CAPN12, MED15P9, SLC19A1, GPR87, GPR37L1, HOXA13, PCMTD1P7, B3GNT4, AC133965.1, POU5F1B, S100Z, GATC, RP11-356M20.2, CCDC74BP1, SYCE1L,
TNIP3, MAGEA3, MTATP8P1, RAD9A, TFAP2A, RPS28, DEGS2, AC009245.3, H3-5, RPLP1, ATP6V1C2, DDTL, RP1-296G17.3, DMRT1, HPCA, EGFL8, SNX6P1, UNC93A, EME1, P2RX5-TAX1BP3, DOC2A, GTF2IRD1P1, ATP12A, FOXP3, PITX1,
CNTD1, PLD4, SH2D7, RNF39, B3GAT2, BRF2, RPL31P63, EIF2S2P3, PCDHA1, GRIN3B, TPM4P1, CATSPERH, ERN2, CXCL14, GPR83, RSPO2, FGFBP1, CRH, KMO, XCL1, HMGN1P38, RP1-292B18.1, CLUL1, GCC1, CENATAC,
RP11-510I21.1, KLLN, RPL23AP61, RP5-928E24.4, PABPC3, CMTM7, ST13P12, RPL10AP6, PRICKLE4, CCDC152, CCN6, AP000568.2, RPS19, RPS27A, RPS14, CST4, TBCA, ZBED2, RPL36A, RP11-329N22.2, SNRPB2, HPGD, PDZD7, RPL17-C18orf32, NUDT17,
PDGFA, RP11-341N2.5, SYCP3, SNRPF, RPL37A, NKAIN4, TXNDC17, CLDN22, RPL23AP38, EGFL6, RP11-350G24.2, AC005795.1, SPAG8, TRMT112, PROSER2, RPS2P7, RP11-435I10.4, S100A14, PNRC2P1, PFDN4, WNT16, CASKIN1, GGACT, CABP7, AC007906.1,
NR1I3, RP11-561B11.2, RPS3, SLC30A8, RP11-804M7.1, RPA3, IL18BP, ZNF428, PRRG3, GS1-393G12.13, AMZ2P1, RPL18AP16, RPL37, RPS23, RPL34, NCR1, DLX6, TMEM229A, RPL38, GSTA3, LRRC75A, CENPW, RP11-367E12.4, TMEM92, NOG,
NECTIN4, SEM1, GS1-309P15.4, KARS1P3, PTRHD1, RPS3AP46, CTD-2062F14.2, NSUN5P2, DLX5, GGTLC2, C5orf63, KRT18P23, KLK2, SCML2P1, CLEC1B, RPS2P55, TMEM79, POLR2E, EPSTI1, AJAP1, TVP23A, COMMD6, DPP10, RPS26, TREH,
FIMP1, SNRPG, NAP1L1P3, RPL41, BEX5, RPL31P11, CTSE, RP11-324H7.1, GLCCI1, HMGB1P5, DEFA6, CAMLG, PHYKPL, PCDHA12, SST, GATA3, RPL35A, DMRT3, TMA7, GJB1, CLVS1, CALML4, NSA2, XAGE2, SRP14,
CETN3, RP11-529J17.3, AL928654.7, CTC-479C5.12, MIF4GD, DMRTA2, AICDA, RBIS, CALY, RPL31, PAICSP7, RP3-445O10.1, C1D, RPS27P29, AGBL5, RP11-1099M24.7, SETD6, SLC6A15, LCMT2, RP11-49K24.6, RPSAP4, RPL27A, RPS6KA6, MCMDC2, BLOC1S4,
KCNJ3, CNIH4, SUPT3H, TMA16, BOLA2, ECEL1P2, MNX1, RPL31P61, KCNK12, PHLDA2, HOXD11, TOMM22, ARSG, NPB, DLX4, TNFSF15, NSUN5, PTCD1, TBCAP3, POMP, SPDYA, RPL12P13, EEF1A1P25, SMCO3, PET100,
TSEN34, SNRNP27, TOMM7, MARVELD2, LSM8, GABRG2, CYB5A, METTL5, IER3IP1, PAX6, CD72, RPL21P134, RP4-583P15.15, FAM133DP, HSH2D, SERP1, TFPI2, RPS27L, SUMO2, SMLR1, NODAL, EIF2S2, UBA52, ARG2, SLC35G5
